# FOSL1 (FOS like 1, AP-1 transcription factor subunit)

Organism: Homo sapiens
Source: ChEA3 tissue library, innate immunity
Content: genes co-expressed with the factor in samples of this tissue

Co-expressed genes (300):
DOT1L, TMEM88, PHLDA2, DHX34, UBALD2, REXO1, PPRC1, VPS37B, FBRS, USP36, N4BP3, ZBTB7A, MAFK, PPP2R2D, MED15, NFKBIB, RP11-486B10.4, KDM6B, LIF, UBALD1, HIVEP3, SLCO4A1, EMD, PRR22, ADRM1,
ZNF787, JARID2, FIZ1, MAP2K3, HGS, PIM3, TIMP1, ABC13-47488600E17.1, FGFRL1, IER3, MIDN, PPIF, TJAP1, SAMD4B, TRIB1, CNOT3, ZNF598, CBARP, AGAP6, RP11-465B22.3, R3HDM4, SF3A2, RP11-456P18.2, GMEB2, DVL1,
SACK1G, BCL7B, MMP19, MECP2, STX1A, SH3BP2, SUPT6H, CHERP, SCAF4, METRNL, ELMO3, NFATC1, CCNK, FBRSL1, SERPINB8, TNIP2, SPHK1, MAP2K7, ATXN7L2, ZNF668, SLC43A3, RABGEF1, RTN4RL2, AP5Z1, NFKBID,
ZNF335, PPAN, LY6G5B, ADGRB1, LPAR2, PRR14, EFHD2, ERF, CCL3, MOB2, TGIF1, C1orf159, NOC4L, STK40, ZFYVE28, ATG4B, CAPN15, INSIG1, CA5BP1, SMG9, MNMIP1, SYF2P2, TMEM158, KCND1, DPH1,
MBD6, HSF1, EGR1, TSNARE1, PNP, PUS1, ZSCAN5DP, RPF2, GATAD2A, TPRA1, AKIRIN2, PLK3, WASH7P, CEBPB, ATXN2L, ATAD3B, AC006011.4, CHMP4B, PPAN-P2RY11, ATF4, LCP2, STX4, CLASRP, YRDC, GSK3A,
RBM22, SEMA3F, DAZAP1, CDC42EP3, UBE2S, USE1, UBE2J2, CCDC9, TAF1D, PBX4, GP6, SERTAD1, CCDC174, RRP1, BTBD19, CRLF1, ARMC5, BRD4, FKRP, MMP24OS, RPL28, JUNB, WIZ, INPP1, PTRH2,
RP11-134F2.8, SETD1A, OLIG2, LIN37, KMT2B, CRTC2, ZNF513, UBE2I, CTD-2369P2.12, AC110615.1, ZNF865, NINJ1, PHLDB1, EGR4, SERPINB2, OSGIN1, PLAUR, SMTN, MPZ, SPATA2, AC009065.1, SMOX, RAD23A, SAP30BP, ZNF579,
ARHGDIA, ANKLE2, EIF1B, EMP3, RHBDD3, ELL, UPP1, ZNF628, MRGBP, EHD1, RNF126, TTC4, ICAM4, AL589743.1, ICAM1, TLNRD1, PRCC, OR7E38P, SMS, PDGFB, ADORA2A, ZSCAN5A, KCNN4, TICAM1, CCDC59,
RIOX1, ZNF202, AMPD3, STX5, SCX, CH507-9B2.9, SGTA, DNAJB5, MRPS2, CXCL2, RYBP, DDA1, LY6K, BICRA, SCNN1D, YBX3, ZFAND2A, AC004980.7, TMEM222, S1PR3, CDK11A, RUNX1, DNASE1L2, AC010980.2, ST3GAL6,
SUMO2P17, TAF1C, CSF2, MAFG, AC021876.4, SF3B4, RP1-47A17.1, SIRT6, HLX, MGAM, TGFB1, SP2, RP11-259G18.2, MSANTD3, ARAF, SLC25A33, UBAP1, SPMIP3, THOC6, CTDP1, RASL11A, MSRA, ZNF580, BANP, CDKN2A,
MLLT6, MAFF, OTUD5, ARL8A, SPATA2L, GPR3, NPIPB5, MCRIP2, TRMT5, ADNP2, IRAK2, FBXL12, STK10, PES1, DNTTIP2, SRRT, RNF175, POMZP3, FRG2FP, PMM2, ABC13-47656900H15.1, IDUA, BOP1, RARA, CCL3L3,
DOHH, EIF1, FXYD5, RFX1, SIK3, PHF1, METTL1, APBA3, PSMC1, BMP1, FBXL13, KMO, KLF3P1, BIN3, JSRP1, ZNF526, RP1-228P16.1, BAG3, RRAD, ABCD1, NFKB2, ETS2, HAUS8, ADGRG3, CACTIN
